Organism: Mus musculus
Source: MSigDB 2026.2.Mm, Mammalian Phenotype Ontology

Members (28):
1700016L21Rik, Batf, Cd274, Clec4n, Col10a1, Crtam, Il12b, Il17a, Il17c, Il17f, Il17ra, Il17rb, Il1rl2, Il21r, Il23a, Il6, Itgax, Ltbr, Map4k3, Mospd2, Nfatc1, Nfil3, Nlrp10, Prkcq, Rftn1,
Slfn8, Tarm1, Tnfsf13

Gene list: MP_DECREASED_INTERLEUKIN_17_SECRETION
reduction in the production or release of a proinflammatory cytokine produced primarily by T-cells or their precursors
Exact source: MP:0008682
